# KDM5A (part 2 of 4)

Organism: Homo sapiens
Source: Harmonizome dataset ENCODE Transcription Factor Targets
Set type: transcription factor
Association: target gene-transcription factor associations by binding of transcription factor near transcription start site of gene
Measurement: transcription factor DNA-binding by ChIP-seq

lysine (K)-specific demethylase 5A. This gene encodes a member of the Jumonji, AT-rich interactive domain 1 (JARID1) histone demethylase protein family. The encoded protein plays a role in gene regulation through the histone code by specifically demethylating lysine 4 of histone H3. The encoded protein interacts with many other proteins, including retinoblastoma protein, and is implicated in the transcriptional regulation of Hox genes and cytokines. This gene may play a role in tumor progression. [provided by RefSeq, Aug 2013] (NCBI Entrez Gene Database, 5927)

Genes, continued:
NAF1, PYGO1, RPP30, LINC00575, FBLN1, S100A9, GAPVD1, PTTG1IP, CLMP, HPD, CLGN, GBP3, CHD1L, MST1P2, MAPK8IP2, RPL36AL, LOC158435, FANCG, MIR4519, CCT2, CEP68, OC90, MIR515-1, ADAM9, CCNB1IP1,
ETV6, MGLL, FAM111B, ARMCX5, ARNT2, RPL27, SLC22A25, DDX27, EPHB2, MARK4, KNDC1, PRR15L, SALL1, MIR656, RFPL4B, KATNAL1, PPM1B, CENPF, CES2, STPG3, RNU12, BLM, EML4, JMJD7, GLI4,
OGDHL, CCDC97, GUSBP11, PDE3B, EIF4E2, IST1, ARHGAP11B, SDHB, LAMC2, RPL21P28, COL3A1, RBM8A, KISS1R, NCK2, LCOR, RPS6KB1, SH3BGRL3, CD4, CRYZ, ASIC2, MIR3907, N4BP1, H4C16, DLAT, DAGLA,
ATRAID, ACSM5, ISX, KATNAL2, PPP2R2B, PFKFB4, SNORA62, CPLX1, COPZ1, CST9, NCOR1, CACYBP, S100A7, FOXO1, GALP, RTL9, E4F1, DCAF12, MIR487A, SLC7A7, KLK3, MIR1234, MIR489, ETV2, AURKAP1,
MIR376C, GINS1, MECR, ASB6, GPR20, HDGFL3, SESTD1, F12, MIR1276, GLIPR1L2, ABI3BP, ATP1A1-AS1, MIR4708, CDC20, KCND2, RPUSD4, HMGB3P1, ALOX12, NOP14-AS1, LOC100133315, RMST, CHERP, KHDC1L, KIF2C, CCDC81,
GCAT, CACNG3, POLR1B, RAB2B, SHROOM3, DNAJA3, KRTAP10-6, GUCY2EP, CEP152, DISP2, RAD51D, SESN2, NEDD9, INCENP, GPR4, MED24, OSBPL7, NTNG2, SLC33A1, SLEAR, SH2D6, PAGE1, PDLIM7, PCP2, GPS1,
ANKIB1, LINC02913, FAM201A, SNORD88A, ENKD1, GMEB2, PLCZ1, EPHA4, SGSH, FAN1, MAPKAPK2, KLHL21, ISM2, LINC02145, RPS12, HAGH, RAB39A, DCAF8L2, CENPQ, AK5, MLX, MRPL19, FBXO47, BACE1, FADS1,
CSE1L, GCDH, FOXN1, IFRD1, STN1, BRCA1, CMAS, DNAJB11, CLDND1, PTPDC1, HGF, DENND1C, PLIN5, GMPR2, CRADD, SCAF1, FARP1, PRLR, ARL4D, KIF13A, ACSS3, CNTN1, SGO1, OR2T6, MIR4784,
EPC2, CAPZA2, ENG, RAB1B, GOLPH3, PEX39, PROKR1, NUTF2, MIR302D, MRPS33, PF4V1, PLPBP, FAM43B, MIR4728, RAD50, HIPK2, HGFAC, PRPF4, EGFR, KDSR, FAM227B, MET, MIR1469, FRG1BP, RBM26-AS1,
RNASEK, LPIN3, RBM7, ANKRD13C-DT, DNALI1, ADPRH, CD22, NPY6RP, NEK10, GHRHR, CIT, CRELD2, BAK1, MTCP1, C5, METTL3, CWF19L1, SIAH2, CA5B, ACVR2B, LOC100505782, S100A6, SNORD30, CSRP1, PTPN2,
NUF2, DESI2, BEND5, LRRFIP1, ENDOG, SLC2A5, EIF3E, LAPTM4A, PBX2, RASD2, PPIH, ANGPTL5, MRPL38, CMA1, RBMX2, FICD, EMP2, LIN7C, C1QTNF6, CLSPN, DNAAF3, GPLD1, SNHG8, GGCX, H2BC17,
EMC1, RGS2, CLASRP, GPR39, HPSE, MCCC2, MCOLN2, CES3, NDOR1, ENSA, IVD, MIR3134, CLDN6, SNORD96B, ERH, MIR100HG, ORM2, RPS19, NDUFC2-KCTD14, MIR376A2, GPATCH3, FKBP3, LOC100294362, MIR4700, PTH2R,
SNORA36B, CTSK, MRPL24, SNHG7, MAGEA12, OR8K1, LOC400620, MIR4426, ADAM33, PINX1, DUSP29, DDX3X, KCNS2, ACSF3, MIR569, ICE2, RBM15, DKK4, C5orf63, SNORD99, AMH, ABCG8, BAG3, OR52E2, FAM204A,
LUC7L3, MTRNR2L8, COMMD4, RPS15AP10, AGXT2, CAP1, CFAP65, FSIP1, SLC48A1, FTH1, SLC19A1, MRGPRD, SLC5A5, PGM2, IKBKB, MGC45800, SIPA1L3, SEMA3G, CSTF1, CLEC2A, EEF1AKMT3, PNPLA4, GPC2, DHX58, ATP5MC2,
FSBP, RSAD2, PLEKHG7, BSN-DT, ROPN1, C1orf21, GNAI3, RERE, EDC3, RNF121, CD80, FAM32A, CLPTM1L, SLC18A3, ABCB11, AKIP1, MRPL43, FRMD6-AS1, SCAND1, SETD1B, IKZF2, CHAF1A, LOC100289495, HSDL2, ERCC6L2,
DGCR8, COX5A, PSMD14, CLEC3B, LMAN2, DNAJC22, LMOD1, ERCC8, CABP7, SNORA79, SGO2, GUCY1B2, BMS1P4, NARS1, AUP1, INTU, RNASEL, D21S2088E, MIA3, MIR4654, PHGR1, IRS1, MIR4709, KIF21B, GADD45B,
RAB3B, RPL32, AAK1, C1D, MIR3613, ENTPD5, RBM22, NUDT17, HAPLN4, MORN2, ARMCX2, OR1D2, MNAT1, SMARCAD1, GCSH, HSPB9, LOC100505716, RBBP9, PYY, MYLIP, CEP350, RMC1, BBIP1, NEXN, PADI3,
RTF2, FTL, OXA1L, FBXO45, PRSS8, IL36B, LINC00336, HERPUD1, PDZK1IP1, HS1BP3, CRIP1, SNORD115-44, SNORD75, PHTF2, NASP, NLN, AOX1, RBMY1A3P, RRAS, IKZF5, PSEN1, RBM38, PPP3R1, ACSM6, PCF11,
MAF1, MAP2K6, RPTOR, LOC284344, PLA2G4D, BANF1, SNORD115-47, FYCO1, HDAC6, KCNQ4, CCR9, MCEMP1, PANX1, MLKL, CELF4, PYGM, ORMDL3, OTOA, SLC22A1, DDR2, LINC00466, PSMD2, DENND6A, RAPGEF5, NEU1,
OR56B4, MIR664A, APEX2, AP3S2, CCL1, SNHG20, CAPN5, TSLIG3A, MIR3914-2, MIR4737, ANO5, MTCH2, RUNX2, PYGO2, LOC731424, ALDH5A1, RAB40AL, C11ORF48, AFG3L1P, SNHG4, GLT1D1, LRRC8B, CCDC57, KCNIP4, HEY1,
GJA3, FBXO38, OXNAD1, BNIP1, FLVCR1, SLC35E3, HGS, DIPK2A, GLI3, OR8G2P, DPY30, RNF150, ARHGAP24, COMMD3-BMI1, L3MBTL4, EBP, CKB, MARCHF1, NSUN5, SLC4A11, EXOC1, GSAP, MIR1243, ITPA, ERI2,
ANAPC5, NIFK, HSF2, CTRL, CHTF8, LOC100505622, EAF1, ALOX5, MCIDAS, SLC15A4, DGLUCY, AOX2P, MPPE1, CPXM1, PEX16, AHCY, FKBP8, CDH11, PKDCC, MIR4663, LUZP6, EIF3I, ORC5, LOC646626, NR1I3,
SAXO2, SCARNA11, MIR4744, PTGDR, GIN1, RNY5, CELSR2, SLC9A5, AAGAB, HMGN3, IL17RD, NAB2, CSTF2T, KCNJ14, SLCO4A1, CLCN6, PES1, CNGA3, PIWIL3, OPRD1, MICALL2, GYG2P1, L3HYPDH, EDC4, ABHD14A,
OLMALINC, GGT1, HRH2, GRAMD1A, AGMAT, ATG13, GCHFR, CFAP184, SEC14L2, KCNMB3, TRMT9B, OR5D16, FNDC4, SFRP1, SNORA3A, OR8K3, IGFBP5, OR13F1, HPSE2, SMC4, SLC35F6, COL15A1, ANKS6, DHRSX, COMMD7,
GLRX, MRPS5, CCDC102A, SNORD115-21, HSD3BP4, MIR4645, LRRC32, ASAP2, NPHP3, PDHA2, ATP6V1A, NAPG, MRPL46, MIR4682, ITGA5, CIAPIN1, LOC100507217, LOC642852, GABPB1-IT1, NOCT, SNORA20, KPTN, MIR491, JMJD7-PLA2G4B, MKRN3,
CADM1, CTSE, LINC03122, LOC440028, CDCA7, GABRB1, ISL2, OTULIN, PPP4R3A, ADAMTS9-AS2, PLIN4, LCN8, KIAA0408, ASNS, KLF15, MTIF3, RPL18A, LOC400958, ISY1-RAB43, VMA22, THAP12, FZD6, SNORD116-2, NAGPA, ALDH8A1,
GPX7, PAIP2B, METTL6, NSMCE2, SAMD15, RNF152, MAP1LC3A, MIR7-3HG, ICAM5, SCD, SBDSP1, SNORD63, LOC255654, MYCN, IPO8, ATP10A, SENP6, SNORD111, DKFZp434L192, HS3ST3A1, SELENOF, PCOTH, LTV1, PHC2, MIR4257,
FBXL7, RNF6, EFNB3, IL36A, ARHGEF18, RALY, MTHFS, GMNC, TCIM, DEXI, BIK, ALG9, CNNM4, NCOA5, MOB2, KCNS1, SNORA75, CENPK, NSUN2, ATP5IF1, PTPRN2, FLRT2, PTCD3, PHLDB3, MIR532,
PRKAR1A, KRT20, KICS2, ESYT3, ARPIN, MARCKS, AP2B1, MAD2L1, GOT1, ID1, HACE1, GABARAP, RTKN, SMIM19, PHPT1, ACP2, MRPS28, CDCA2, ADAT1, RPGR, OCSTAMP, ARPC5L, OSBPL11, SESN1, FEM1B,
KRT33B, NRROS, PCDHGB7, CCNK, ADRA2B, GUF1, DNAJC27, GGACT, PNMA3, LCN9, ANLN, SNORD12B, CTDSPL2, KDM4B, MAP10, DSE, FKBPL, DNAH1, MAPKAPK5, PPIC, NBPF3, HNRNPA3, PPCDC, MRPS26, IL7R,
IGSF23, FNDC11, MTARC2, CPT1A, POLL, NUDCD2, SPATA46, IFT46, LLGL1, CYP2E1, LINC00862, MIR1181, FNDC5, DELEC1, FKBP5, ITFG2, FNIP2, PRSS12, MYO7A, ANKRD18DP, CIP2A, ATG4C, DNAH11, SLC25A5, EMB,
SNORA30, KRTAP9-4, HES1, GLMP, ABHD13, SLC30A5, FAHD2A, CLDN2, RNF13, SNHG1, PPP5C, HMBOX1, OR6F1, MIR4720, BCS1L, KIF3C, MIR4450, PURG, SCN10A, MIR1275, IGF1R, PAICS, PFN1, RUNDC3B, MIR9-2,
ACAP3, MTR, CRYGB, MUSTN1, HAND2-AS1, FIGLA, LRP2, AATF, MYCBP2, BCKDHA, GNA12, RAPSN, DHPS, GRK4, ACKR1, HIGD1C, AP3B2, RPP38-DT, GON7, RPL39L, FZR1, TAFA2, ALDH9A1, CEP83, OSBPL2,
RPL7A, RNF138P1, BASP1-AS1, SNORD116-3, FTO, AHI1, LARP7, SNORD58A, MIR1208, FUS, MYO10, PRSS35, MIR3916, FLNA, CAVIN1, METTL25B, BRAP, PTEN, ERI3, MAPK14, SNORD17, ARID5A, SNORD18A, LHCGR, STUM,
SNORD113-1, POC5, NPRL2, PRDM12, ATF7, GID8, PIGA, QSOX1, AMHR2, FLAD1, CD3E, ABT1, RPS28, NIP7, BCAT1, MCF2L, COX14, FGFR1OP2, PNMA2, SLC25A16, NDUFV1, HIKESHI, RIPPLY2, IVL, APOL2,
LSM10, SLC16A6, PVT1, RREB1, PFKP, PDIA4, ALDH4A1, NEUROD1, AARS2, MVB12A, CYB5A, SFRP2, HAS2, CA14, FABP6, ARL6IP6, PMF1, SLC5A2, COX6B2, CSRNP1, ABCC10, SLC7A9, SFSWAP, RESF1, DOCK4,
CYB561D1, CD160, LTBP4, AQR, ELP5, TNFRSF10A-DT, CCDC146, FLOT2, FAM225B, MINPP1, RNF19A, PARP4, HYCC1, COMMD5, DTYMK, PRR12, OR1I1, HOXA9, FMNL3, POU2F1, SLC7A3, ART3, NELFB, CANX, POLR2M,
HMGB1, CFAP58, SHISA9, HOXB13, RNF41, IZUMO4, PTGIS, ATP6V1G1, LMNB1, MIOS, NANP, ATP6V1E1, ABI3, RPS14, GTF3C3, CENPV, ATR, ATG4A, SNORD101, MEX3B, NMRAL1, RCOR3, MCM5, LEMD1, MIR3124,
ATP6V0E1, BUD31, SHPRH, MIR548Q, DNAH7, BTF3, PRIM2, FUZ, CDH16, HSF2BP, LOC100507250, JPH3, CELF6, BIRC6, ACOXL, NOC2L, RAB24, CBLB, RPS11, AQP6, LCE1F, LOC494141, IFNG, LUC7L, NRG3,
SF3B4, CFL1, RAMP2, FUT5, GASK1A, ATE1, HAAO, BBOX1, KBTBD4, RPLP1, CNOT3, CUTA, PRDX5, UQCC5, H3C10, NKX2-5, NEFL, KAT7, MIR4478, MIR4747, SLC30A6, MIR362, RAMP1, NLGN4Y, FANCA,
MLH3, KIAA1614, ATP13A5, B9D2, SKAP2, CDC42EP1, BRD10, KSR2, C12orf43, PHOX2B, PRDX6, ENTHD1, FOXJ2, PYGL, RBM25, GMPR, NDUFB5, HSP90AA1, SLC35F1, SIRT6, EFHD1, FURIN, ARHGAP36, C2CD4B, PPP1R8,
DBIL5P2, FANCI, BGLAP, OR2AE1, RBM48, POLR3D, NAA15, PRPF40A, TMEM273, PNMA8A, KEAP1, CASQ1, MIR1914, SLTM, DGAT2, PKMYT1, EML6, RBSN, IFT74, SEC61A1, AMMECR1L, ETFA, E2F1, CPD, HYI,
MAST4, HSPA14, ANAPC16, CDK5RAP1, ITK, PLK5, NETO1, SAMD12, C16orf95, CELSR3, RCOR1, DMWD, OSBP, CT62, PNRC2, S100A1, SARM1, DDX46, ACO1, MIR4776-1, SLIRP, SHOX2, PPP1R1B, SLC29A2, MIR4498,
ALKBH7, CRYZL1, DEPDC1B, LINC00319, DNAJC15, FAM81A, N4BP2L1, PIGY, SLC25A3, LOC100499484, CA5BP1, NUP210, MMAB, ARIH2OS, OSGIN2, ACTRT1, MRPS17, EEIG2, SLC17A5, RPE65, CCDC184, LOC100289511, MIR765, PRR16, MIR1322,
ELOVL6, MIR937, HIBCH, BCL2L14, KLRF2, ARHGAP4, SLC47A1, PLS1, H4C5, NUP62, EIF3H, ODAD1, FGD5, CDK11A, PIGG, ICAM1, IGSF8, SNAR-B2, SLC17A6, FAM133B, H2BC14, NSL1, PLPP1, LOC100379224, FABP1,
POFUT4, DLEU7, HBEGF, MEX3A, RBM15B, CDC45, ARID3B, OR4D5, DNAJB1, RP2, MTMR4, DCAF13, CSK, LYSMD4, SNORA65, MTX1, PEF1, CADPS2, SLC38A1, SERP1, ITCH, RTP1, SKINT1L, MIR654, COX5B,
GTPBP8, SECISBP2L, LRRC3C, AQP11, CHKB, SCG3, QRFPR, ADAMTS2, NKX2-6, MIR4255, MIR29C, EPM2AIP1, ATG12, BCAS1, LOC100130691, ABHD1, AJUBA, HDAC10, CATSPER4, SLC6A7, DHH, PITX3, SAP30, LOC100130238, CCT6A,
LINC00299, ITGB5, ATG9A, CCDC196, SERPINC1, DRC3, CCDC152, DNAJB4, RBPJ, PAGR1, MIR4642, DNA2, GRHL2, MIR376A1, IFNK, MIRLET7I, IFNA8, MIR4486, MIR2116, CHRDL2, DLG1, MBD3, ARL6IP4, COL21A1, RFC2,
CGRRF1, EPHA10, CLEC4GP1, MAU2, MAFF, RNF40, PPP2R3B, CAB39L, ECPAS, ARID4B, RPL21P44, BRSK1, MAP1S, NDUFA8, AACSP1, DUSP15, ANGEL1, EFNA5, GNG8, LOC100506274, LZTS3, MIR4637, DEFB124, SNORD26, MYO15B,
PPME1, GNB5, LINC00472, KMT2E, LOH12CR2, NHLH2, PLCG2, CACNG5, OR7A5, MIR3202-1, DNAJC30, ADISSP, PRCP, LZTS2, CLDN20, ADGRD2, PARK7, MIR1249, MCRIP2, IL31, OR6C4, LGALS12, VIRMA, CD300C, KCNK18,
EXT2, CTSH, PIM3, OLFM2, LOC643770, LINC01600, PSMG3, MTRF1, JPH1, SIVA1, CSMD3, DNM1P35, ALG2, MIR451A, MTERF1, PDK1, KIAA0825, LYSMD2, AUNIP, LOC100506713, GJD2, NOP53, FHIP1B, KLHDC9, NUDT10,
KYAT1, CCDC28A, MIR4689, ANKLE1, CHRNA6, ACY1, RPS6KC1, CHD6, ITPK1-AS1, H1-10-AS1, LINC02909, SMC1A, PCDH7, CCDC51, KDM5D, ABCG1, PLEKHJ1, HAPLN1, GDPD5, GFOD1, PPP2R3C, DMBT1, MIR7-2, RNF169, CETP,
KLF3, FDFT1, LEMD3, MIR1244-2, ESAM, CATSPER2P1, EHBP1, EPRS1, LOC728024, DR1, C11orf71, DEFA5, PECR, GAMT, MIR4699, LAIR1, AFP, KIF9, MIR877, PLEC, KLF11, RPAP3, PBXIP1, HNRNPH3, SLC35E4,
NAPRT, SNORA16A, PROX1, MLN, MIR4660, EIF3K, GPAT4, GLIS3, CEP97, HSPB7, DSCC1, NOL10, PARP16, SLC26A7, POLB, NEXMIF, GALNT8, MIR548G, CMTM2, SERPINH1, C2CD5, PRPH, OR1J4, MIER1, ABHD12B,
PHKA2, DDX23, CD3D, MIR205HG, MIR2277, NYX, RPP14, AP1AR, MIR636, SLC16A7, TRAPPC14, MSANTD1, C1orf50, OR6A2, SLC25A25, RER1, RNF126P1, CHURC1, ADAMTS4, RFX1, RHBDF1, MIR4685, FOXA3, SNORA80B, CRH,
EXO5, ALCAM, NAPA, CLNS1A, PLEKHM2, SAMD4A, NKX2-3, ITGA3, LRTM1, PDE4D, C1QL3, OR2T10, MECP2, OR2T4, GPR17, MRPL17, NUAK1, CCM2, DNAJB8, CDK4, ANKRD65, SPINDOC, PATJ, FGF18, DEFB119,
SPATA31G1, MIR3142, PSMB6, VPS50, CDR2, LINC02694, OAS1, PSMC1, ANK2, LOC100507391, SLC13A3, LASP1, NTS, RAB4A, APEH, GABRB3, CST6, NT5DC1, NPM3, CREB3, MTRNR2L3, B3GAT2, OAS2, RPL35, ABCB8,
FOXG1, MIAT, AGL, F2RL1, LOC728392, POC1A, ACOT7, CCRL2, PKIA, MYL9, HMGN5, DNAJC4, MIR4727, LOC100128398, SERTM1, FBXL6, MRPS16, QRSL1, EIF3F, GPRASP1, SAFB2, LOC284661, MIR568, NR2C1, FAM174A,
ESPL1, SNAP25, ALG8, RAB31, ITPK1, PLIN3, NR4A3, COMMD8, MIR4729, MIR4460, HNRNPU, PTK2, ARF1, SIRT3, RFPL4A, LDHAL6B, NDUFS8, DMXL1, ADGRL2, RARA, NFKBIB, CROCCP2, ELOVL4, RAB34, SLC22A9,
SEC24A, PHLPP2, DOK6, MIR769, SCNN1G, SLC22A7, AP5M1, PHF1, LMBRD1, AKT2, PCDHGC3, CHAT, MIR555, POU4F1, SMAGP, MIR3202-2, CYP2F1, CHST4, NEK4, ATP1B3, RUFY1, CHST15, GUCA2B, NAA38, ADAMTS15,
SLC12A1, MFN2, FBXO21, FRY, DIS3L2, COL12A1, KPNB1, DIRAS1, DSCR10, DDX52, SLC26A6, PRH1, MTPN, RAP2C, MPV17L2, LOC645434, CHLSN, COX6A2, MIR3178, COX7A2, MIR378F, IL3RA, BRWD1-AS1, LOC100505718, SHISAL2A,
ATP8A2, ALDH16A1, SLC35G6, ERMAP, RBFOX2, MIB2, ATP5PO, CCDC89, PHLDA2, LECT2, FAM13C, SNORD50A, CREB3L1, SDR9C7, TWNK, MRPS11, ARFIP2, LOC401052, B3GALT5, CTSD, OXT, SEC22B, LIFR, CLSTN1, MIR329-1,
ACAD9, PYCR2, ARMC3, MAP2K5, SLC22A8, EXT1, POLR1D, SAMD14, MIR675, RAD51B, CMC2, DENR, RPS6KA2, HAPSTR1, CARMIL1, RWDD2A, AP5S1, CDC42BPA, MAP7, MIR4453HG, HMG20A, SERF2-C15ORF63, CYB5R1, PARP2, RNF167,
KCTD10, MOSPD1, MTFP1, MYF6, KLHL25, RNF7, ATN1, GNPTG, FAM169A, GALE, SGTA, DNAH8, SERINC4, RFX8, IFNA13, ATP11B, SNAPC4, GBP7, SEZ6L2, LOC221122, IL15, LRRC75A, FLJ45513, GJA1, SCNN1D,
PDCD5, NAGS, DIRAS2, CENPC, OMA1, RBM42, GOLGA2, BARHL2, EXOSC8, MIR211, OR2T11, HTR6, CENPP, APOA5, SEC23A, KIZ, EMC7, ANKRD34B, GNLY, PLAGL2, SH3BP1, CFAP97D1, ACP6, KLF9, PIGB,
NME1-NME2, RNF113A, NUP214, PIK3CD, GOSR1, MOB3A, SFT2D2, BID, HTRA3, RALGDS, MIR3132, HMGB4, SARNP, RAD52, PPP1R13L, FAAP20, CTH, CYP4F11, DGCR5, POLR1C, SFT2D1, MIR4715, LOC407835, BTN3A3, ERVV-1,
KIAA1328, OR9G9, ARMCX3, MLYCD, GABRQ, IQSEC2, RHBG, LZTR1, FGF1, PAXBP1, ANP32A, NRG2, GJB5, HERC1, PKDREJ, MRPL13, DOLPP1, ATP6AP2, CP, NFAM1, SLC9A1, CAPN1, APOB, SNORD46, ISG15,
ROBO2, PHOSPHO2-KLHL23, KNOP1, HOXD3, RBBP8, PGBDF, DDX5, ADAMTSL3, FOXJ3, MIR3619, GPR141, NEAT1, FASTKD2, KCTD17, PIK3CA, ARB2BP, POT1, CEP44, COPS9, CREB3L4, OR9G4, CASP8AP2, HSPA8, RIN1, LARP1,
ABCA2, IFT172, FKBP15, RPL32P3, PRKN, NUP210P1, MMS19, PDGFD, MCM6, LOC100506469, FERRY3, CCR10, SEPTIN11, PSMB1, AHSA2P, LOC100130880, DEFB123, PPP1R15B, PDHA1, ALK, HIRIP3, HADHB, BPIFB1, FAM162A, KCNN1,
CNPY2, CDKN2AIP, PNKD, CRYBB1, CTDSP2, RBBP4, ASAH2, COMMD9, PTPRM, REL, ACTN3, LMCD1, MAB21L2, MIR548J, PIK3IP1, NCOA2, SCGB1C1, PSMD8, FHIT, BUD13, SLC49A4, FIP1L1, LOC100190940, IRX6, CFAP61,
FLNC, FNDC8, EXOC5, SNORD2, CHCHD4, SLC51A, SLC22A4, FMN2, MGAT3, ALPL, MIR4306, DENND2D, BRCA2, ELMOD2, ESRRA, SENP3, SF3B2, CWC15, LOC100130992, POLR2E, CFAP70, PAX3, MIR29B1, C14orf39, MVK,
INTS5, AGO2, MIR598, FLVCR1-DT, PRKCB, KRTAP11-1, OGG1, CCDC71, FLJ30679, ACTL6A, DPEP3, KPNA2, MDGA1, GCC1, MIR302A, GAB4, LINC00317, PIH1D2, SCARNA14, RHOQ, MTNAP1, CYB5B, SMG7-AS1, PNOC, PDGFRA,
RPS15A, INMT, EEF2, KIF23, MBD5, KRTAP21-2, ASGR2, LHFPL2, SLC35A3, EPHX4, CIAO2A, RNASE2CP, MTMR2, BASP1P1, SLC35H1, FAM20B, FAM120AOS, SEMA6C, SNORD54, MARCHF7, PRC1, CCDC180, SLIRP-OT1, C22orf39, KLC4,
REG1CP, EWSR1, PSMC4, ARVCF, CCDC47, MIR124-1, OR10G9, PAPPA2, DZIP3, HOXA2, PRORP, DSC3, GTF2E2, FAM222B, CHCHD10, NDUFA3, MIR320E, GRIN2A, APC, SCARNA17, PSMG1, RERG, PNPO, BAZ2A, ZNF473CR,
LOC100507472, C12orf60, DENND1A, ARPC5, ARL9, MPHOSPH10, SCG5, CELF2, SNORD115-18, MAP4K5, LYPLAL1, KRT12, MIR4521, SNRNP25, KLHL1, HINFP, GNL3, LARGE2, MGAT1, FRG2C, SLC36A4, HTT-AS, CABIN1, IGSF22, RBBP8NL,
PENK, PTGR2, LAMP5, DKK3, SLC25A36, CTXN2, MIR891B, CCDC185, SLC35A1, RABGAP1, MAP2K2, C19orf12, TENT5B, BRMS1L, PAK4, DEPDC4, HELT, COLEC11, PWWP2B, LIPM, PGBD4, MRFAP1, GCM2, SLC23A1, MUS81,
PSMA2, C1QTNF2, BBS4, ANKRD13C, OR9A2, LOC339529, OR9I1, MRPS27, ABL2, CCT8, GPR35, BAGE4, RCAN3AS, ERC1, ANKRD6, OR5M9, FAF2, RAET1K, SNORD78, HOXB6, LEFTY1, CDC42BPG, C2CD4D, CRYAB, ARPC1A,
MIR382, ARL5C, OSBPL1A, KRT3, PTRH2, ARMCX5-GPRASP2, PRXL2B, CCDC163, MIR200C, SCARB1, PSMB11, LOC286189, GPR68, MAN2B2, MSH2, GRIK1-AS2, TEDC1, AGAP3, PI4KB, H19, MTRNR2L1, ISLR, GPR37L1, FBXW4P1, H1-4,
SMG8, DGAT2L6, ADORA1, PPP2R1A, CCDC83, PLCB1, ITGA7, LOXL2, SDHAF2, ISG20, MOXD2P, ASRGL1, RPL23, OR10S1, CPE, SEPT5-GP1BB, MRPL57, ITGAV, KDM4D, NOS1, CATSPER1, MYSM1, DPH6, ACTB, PTPRT,
G6PC2, SLC25A38, CFAP410, PRPF18, HMMR, NAAA, PTAFR, HAUS1, MIR34C, COX18, LILRA4, CCDC3, CYRIB, PRICKLE3, CCDC12, CFAP47, MIR4756, BZW2, MIR589, FRK, MCMDC2, LMAN2L, ARHGAP29, SNORD64, LOC389332,
DPM1, AVPI1, SCARB2, LAMB4, RCHY1, ERICH5, MIR3200, CCIN, LOC389247, CIART, RNASE13, CLDN11, MIR2278, CYP27B1, SLC6A20, KCNE4, COMMD10, CCL23, PBX4, EIF4A3, KMT2D, SMCO4, DRC10, OGDH, CATSPERB,
LRRC59, LRRC66, MRPS34, BMAL1, HS3ST2, MRPS30, MIR4632, HNRNPK, METTL13, KLHL38, ANXA7, DUS4L, RPL5, CDH7, LOC100129924, PIGT, PNP, DHRS4-AS1, POLR1A, PFKM, ATXN10, E2F4, CEP41, CNTN2, NKIRAS2,
GPT2, CACNA1I, DPH2, ELAVL1, OPHN1, MARVELD3, POLR3GL, COQ8A, MT1H, FAS-AS1, CST11, NDUFAF6, CBX3, COX17, SNUPN, LOC100131047, KCNMB4, MIR494, RHNO1, NAGK, CDNF, ERCC5, NSMCE4A, FOXR1, PLEKHF1,
DYNLT1, ARF5, MT1JP, SNORA52, DERA, CMYA5, P2RY2, EPS8L1, LOC100507651, PLEKHA8P1, NOP14, ADI1, HOOK3, DNAH14, LOC643406, RIBC1, MOSPD2, DMXL2, ELP2, MT1IP, POGLUT1, LEMD2, LOC100128531, SMIM10L2B, ENTPD3-AS1,
MATN2, CACNG8, ENDOD1, EID2, PSMA7, GART, RPS6KA1, PGK1, PARVB, CARD8, LRATD2, MZT2B, SNRNP70, DDX18, PARP3, RAN, ABO, LOC100134368, KIF24, SACK1E, ABCB10, MT1X, SCARNA16, KDM6B, MEN1,
HAS3, RDH11, GET4, SLC14A1, C11orf16, NUSAP1, ASB8, PGP, SAMM50, FXYD6-FXYD2, HDLBP, RPRD1A, INPP5A, PTK6, CD276, FCRL1, GNGT2, RUSF1, KRT32, ATXN7L3, PIGW, PTP4A2, LOC100129917, CLP1, LOC100126784,
MFSD11, SDF2L1, ARFGEF2, APOL3, NMD3, RPUSD3, IMP4, ASTN1, DISC2, MIR1468, RNF224, ROCK1P1, CASKIN1, MYDGF, MIR604, LAD1, BDP1, PPARG, RPAIN, CLIC4, PSMC2, DVL3, DUSP7, KCNH4, DEFA10P,
OR3A3, LRTOMT, PIK3AP1, MIR4469, EIF2B2, PPP1R3B, LRRC8C, RNASE10, CXCR2, GSTM4, PANK1, EEF1D, SIN3A, RRM2, MEIG1, PCK2, FSHB, PRIMA1, BDNF-AS, LCA5, IL5RA, RPA2, S100A10, ARHGAP5-AS1, CYB5D2,
SLC30A8, MRPL2, EHD1, POLR2G, DMC1, DIAPH1, OCA2, IKBKE, FXR1, KIF7, MARK1, ECHDC1, FHOD1, DDX19A, CRABP1, GEM, SNORA17B, MIER3, SLITRK6, HACL1, RSPO2, LIMA1, METTL8, HUNK, MICAL1,
DYNC1I2, WASHC2A, SNORD47, EXOC4, MYPOP, CHMP2B, SLX9, AKR7L, NIBAN1, NOXRED1, ABCA17P, BAZ1B, LOC100287042, FLJ36777, MIR455, LRRC24, EPCIP, ENO2, PSMA4, KPNA6, PLA2G6, ADH1B, BCORL1, KRTAP20-4, SMIM15,
DUOX1, MYH10, TEX55, CACNG6, PPP1R3D, H3C2, BCLAF3, CLYBL, CYP26C1, LOC100131347, PPP3R2, OR4D6, OGFR, SMPD4, RSPH3, ETFB, SLU7, ORC3, PIR, SACK1C, MED11, CCDC77, AURKAIP1, PLOD2, DCAF4,
COL13A1, MRPS25, OR2K2, SEC24D, MNT, ROCK2, DPP10, ATP2B4, MIR4531, CILP2, ALG10, AAAS, ATP5PF, RNASEH2B, RASAL2, OPTN, CXCL5, CCDC38, ADAMTS20, SNORD29, SETD7, HNRNPLL, BMAL2, NEFH, CD96,
SNORA71E, LPA, OST4, OMG, NOXA1, SELL, CXCR2P1, CLTA, OR1N2, H1-10, HDX, COQ9, LINC00597, QSER1, PDE12, ELN, RPS13, NAA40, ABHD14A-ACY1, LMBR1, MIA, NCK1, RAD54L, POU2AF2, DBF4B,
CLEC5A, DICER1-AS1, NUP210L, ABTB2, NREP, FLJ22184, OR8I2, LCK, AGBL2, DXO, NRL, LRRC14B, SLC35F5, SEC23IP, F11, CAPZA3, ELK3, GSTK1, MIR1913, AK8, LINC00112, FARSA, MGP, IER5L, PIF1,
FCSK, DDX47, ERV3-1, KIF5A, TASOR2, NEK1, MBOAT7, C17orf100, CXCL9, MICU1, MCMBP, LINC03033, SNORD55, LOC100129034, ORC4, ASPRV1, SLAMF1, DDHD1, LY75-CD302, FSAF1, DAAM1, C1orf122, LOC100289361, LGALS3BP, CMTR1,
FIGNL2, MIR889, PRPF39, DNAJA1, FAM156A, RPL31, ARL2-SNX15, CFAP52, LINC02897, CSTF3, LINC00207, SLC1A1, FZD9, PRR14L, MIR1282, SMG9, DNAJC28, NRN1L, ADCYAP1R1, PNMA1, ARL6IP5, GTF2A1, MAN1A2, MEP1B, CCNB2,
MMS22L, SERBP1, ALLC, ATOSB, SLC25A11, GGNBP2, CCNL2, RPL13AP17, PDAP1, MIR637, RHOG, FXR2, ADSS1, SLC29A3, IL24, MICU2, SLFN12, DKFZP434A062, MIR653, GSTO2, SLC9A9, SNORD116-24, SNORD53, LTAP1, PSMD5,
CCDC61, CEP43, C11orf58, RGS19, ELMOD3, OGT, BTD, GFM2, DCTN4, AP3M2, GHR, AKTIP, INAFM1, SLC25A23, SLC2A12, ABCG5, PSMB4, PPARGC1A, SALL2, MIR1248, DLX5, MFAP2, RPN2, ATP5MF, PBRM1,
CIBAR1-DT, IL5, HINT1, GNPAT, HMGCL, SLC7A4, APC2, LINC00696, CITED2, KRT8, MIR1292, KIAA0232, PKN2, MYL6B, MAP6, DPYSL5, EEF2KMT, RP9, RPS25, FUT8, B3GALNT2, MIR660, FABP3, LINC00515, CIMAP1C,
MIR548AD, ABHD17C, NHLRC3, ACOT11, RMDN2, HEXA-AS1, CALD1, MGAT4C, MIR4520-2, MIR135A2, MIR3679, AFM, C1QA, LAMTOR5, DNAH17, GPS2, LOC401463, HCG25, ANGPT1, MIR140, HBP1, ORMDL2, SLC23A2, MON2, FLYWCH1,
MIR18B, CARS1, EGF, CCDC122, MOGS, SNORD48, RAPGEFL1, RUNX1, ORC6, LOC100507634, COL1A1, PDHB, RSPH14, CNRIP1, RIF1, MIR4697, KIAA1755, CYP3A43, INKA1, POU3F3, CSGALNACT1, PRB4, EPB41L1, RANBP1, RRM1,
OR2T1, AP3B1, CALU, GPR75-ASB3, H4C8, PODNL1, SLC38A3, FGF20, SLC30A9, CENPT, PRICKLE1, NPC1L1, RRAGB, RHOH, SGMS1, POLG2, CRYBG1, ACTMAP, BTNL8, SLC25A6, VSIR, PPP1R9B, MIS18BP1, SNHG12, PLA2G2A,
MITD1, GCC2, C19orf53, ERGIC1, CDH3, RNF25, EPOR, ESRP2, ACTR10, CALHM5, PEPD, DOHH, RCC2, GARIN1A, SCAMP2, ANKRD12, FAM110B, GABRR2, SNORD22, C11orf52, ARHGEF39, SLC41A1, RAB3IP, PA2G4, MZB1,
H2AC6, TEDC2, CCDC169, PBLD, LSM3, MED20, IGSF1, MIR581, NSMCE3, MIR4738, BRAT1, DPF2, HNRNPAB, KIF22, MIR302C, NUP85, FSCN2, BARX1, MIR4422, LINC00593, MIR9-3, CDH2, EMG1, EEF1AKMT1, DUSP18,
PRKG1, IQCF5, KANSL1L, GSN, MANF, SNRPB2, LOC100499489, AWAT1, MRPS7, PAQR5, MIR3913-2, ANKRD34C, ATG2B, RTEL1-TNFRSF6B, DEFA4, CD164L2, RHBDF2, RETREG3, RPL23AP53, ITGB7, CBX2, MPZL2, KCNQ3, NADSYN1, APOBEC2,
DYRK1B, SLC37A2, GORASP2, BCL9, GOLGA7, HOXA7, PCDH18, CEP85, RAB42, OTOP2, LOC646938, CENPL, LDHA, CFAP263, ENTPD7, RAB19, LSM6, CEP70, COX15, RAB3IL1, ACAT1, LIPT2, MIR4497, RAPGEF4, DLL3,
PLAG1, ADPGK, AIPL1, CCL2, MIR874, ADIRF, ACBD5, EIF1AY, FAM47E, LONRF3, CCNI2, ACADM, CEBPE, MIA2, CSPG5, MIR497, ENPP1, MIR302B, OR4K17, LCE2B, SFTA3, EVC, SCG2, COQ4, METTL4,
RAB11FIP1, NPC1, NEDD8-MDP1, SNORA71D, MIR3926-2, IRAG1-AS1, HSBP1L1, RNPEPL1, MIR4710, ADAM1A, MIR3160-1, EDARADD, NAIF1, MIR185, POFUT3, AHCTF1, COG1, MED29, BAGE3, IDH3B, RTF1, KCNE2, LOC286359, NUDC, JMY,
GLS2, SMC5, GLRA4, INO80E, LOC100506388, RCBTB2, FLJ45079, RASSF4, RPL13A, EPHB1, NAPEPLD, COPG2, HLX, PROSER1, SMU1, CNMD, KIF18B, CUL7, SEC61B, ISY1, MIR4316, P2RX5-TAX1BP3, ANKZF1, GCN1, SCYL1

Link: http://www.ncbi.nlm.nih.gov/gene/5927
